D-serine biosynthetic process
Bos taurus, Gene Ontology annotations

The chemical reactions and pathways resulting in the formation of D-serine, the D-enantiomer of serine, i.e. (2R)-2-amino-3-hydroxypropanoic acid. D-serine is often formed by racemization of L-serine.

Identifier: GO:0070179
Synonyms: D-serine anabolism; D-serine biosynthesis; D-serine formation; D-serine synthesis
Parent terms: is a amino acid biosynthetic process; is a non-proteinogenic amino acid biosynthetic process
Aspect: biological process
Evidence codes: IBA biological aspect of ancestor; IEA electronic annotation; ISS sequence or structural similarity

Genes annotated directly (1):
- SRR (serine racemase): involved in, IEA; ISS; IBA
